Organism: Mus musculus
Source: Enrichr library MGI Mammalian Phenotype Level 4 2024
Set type: genes associated with a phenotype
Resource: http://www.informatics.jax.org/

Genes (14):
Ascl1, Bloc1s2, Brinp1, Ebf2, Kdm2a, Lemd2, Mir592, Ncald, Phox2b, Ptprt, Pycr2, Upf3b, Usp22, Zfp521

Gene list: Impaired Neuron Differentiation MP:0011827
